Gene list: Congenital alpha2-antiplasmin deficiency ORPHA:79
Species: Homo sapiens
Database: Enrichr library Orphanet Augmented 2021
Set type: genes associated with a disease
Resource: http://www.orphadata.org/

Genes (101):
ANG, NR1H4, C2, AMBP, FETUB, CHST13, FGL1, ITIH2, PAH, CES1, F13B, HPX, F2, PLA2G12B, DPYS, ORM2, PRODH2, CEBPA, APOA2, HAO1, VTN, C8G, CREB3L3, AFM, SERPINC1,
SERPINA1, CFHR2, ORM1, TM4SF5, HGD, UGT2B10, SLC17A1, OIT3, GCGR, KNG1, C4A, SLC22A7, SERPINF2, APCS, C8A, ASGR2, ZMYND15, APOA5, AMN, ACY3, RBP4, F7, MBL2, APOC2, SERPINA11,
HPD, MST1P2, ABCG8, APOB, F11, SLC17A2, NAT8, APOA1, SLC25A47, SERPINA4, GC, NR0B2, ITIH1, GJB1, HYAL1, TMEM82, SERPINA7, MAT1A, HAO2, FGB, ITIH3, FGG, ACAA1, PRAP1, MST1,
CYP27A1, C8B, FGA, SLC28A1, ALB, PROC, FABP1, SLC39A5, AGXT2, C3, CPN1, AHSG, C4BPA, SERPINA5, SAA4, UGT2A3, UROC1, HABP2, UNC93A, F9, APOH, TTR, APOC3, SERPINA6, SLC2A2,
C4B
